Organism: Mus musculus
Source: Alliance of Genome Resources curated wild-type expression
Aspect: anatomical structure

Genes expressed here (14):
- Tgif1 (TGFB-induced factor homeobox 1): (TS21, immunohistochemistry) PMID:22315423
- Crabp2 (cellular retinoic acid binding protein II): (TS21, immunohistochemistry) PMID:22315423
- Zfpm2 (zinc finger protein, multitype 2): (TS21, immunohistochemistry) PMID:22315423
- Myod1 (myogenic differentiation 1): (TS20, immunohistochemistry) PMID:22315423
- Notch2 (notch 2): (TS21, RNA in situ) PMID:15882997
- Hgf (hepatocyte growth factor): (TS20, RNA in situ) PMID:16103912
- Gata6 (GATA binding protein 6): (TS21, immunohistochemistry) PMID:22315423
- Runx1 (runt related transcription factor 1): (TS21, immunohistochemistry) PMID:22315423
- Notch1 (notch 1): (TS21, RNA in situ) PMID:15882997
- Pbx1 (pre B cell leukemia homeobox 1): (TS20, immunohistochemistry) PMID:22315423; (TS20, RT-PCR) PMID:22315423; 1 more
- Ezh2 (enhancer of zeste 2 polycomb repressive complex 2 subunit): (TS21, immunohistochemistry) PMID:22315423
- Notch3 (notch 3): (TS21, RNA in situ) PMID:15882997
- Meis2 (Meis homeobox 2): (TS21, immunohistochemistry) PMID:22315423
- Pax3 (paired box 3): (TS20, immunohistochemistry) PMID:22315423

Structure: pleuro-peritoneal membrane
Identifier: EMAPA:17709
Parent terms: part of diaphragm
